# UQCRC1

Organism: Homo sapiens
Source: miEAA, miRTarBase mature

microRNAs (7):
hsa-miR-320b, hsa-miR-93-5p, hsa-miR-1296-5p, hsa-miR-877-3p, hsa-miR-30c-5p, hsa-miR-20a-5p, hsa-miR-183-5p
